dock4
Homo sapiens, Harmonizome dataset GeneRIF Biological Term Annotations

dedicator of cytokinesis 4. This gene is a member of the dedicator of cytokinesis (DOCK) family and encodes a protein with a DHR-1 (CZH-1) domain, a DHR-2 (CZH-2) domain and an SH3 domain. This membrane-associated, cytoplasmic protein functions as a guanine nucleotide exchange factor and is involved in regulation of adherens junctions between cells. Mutations in this gene have been associated with ovarian, prostate, glioma, and colorectal cancers. Alternatively spliced variants which encode different protein isoforms have been described, but only one has been fully characterized. [provided by RefSeq, Jul 2008] (NCBI Entrez Gene Database, 9732)

Set type: biological term
Association: gene-biological term associations from literature-supported statements describing functions of genes
Measurement: association by literature curation

Genes (4):
- CNTNAP5 (contactin associated protein family member 5)
- DOCK4 (dedicator of cytokinesis 4)
- RAC1 (Rac family small GTPase 1)
- RHOG (ras homolog family member G)
